plasma membrane protein complex
Canis lupus familiaris, Gene Ontology annotations

Any protein complex that is part of the plasma membrane.

Identifier: GO:0098797
Parent terms: is a membrane protein complex; part of plasma membrane
Child terms with annotated genes: voltage-gated sodium channel complex (17); caveolar macromolecular signaling complex (1); membrane attack complex (7); heterotrimeric G-protein complex (34); sodium:potassium-exchanging ATPase complex (10); voltage-gated calcium channel complex (37); connexin complex (22); voltage-gated potassium channel complex (69); inward rectifying potassium channel (3); dystrophin-associated glycoprotein complex (18); dystroglycan complex (7); sarcoglycan complex (6); syntrophin complex (2); catenin complex (36); flotillin complex (8); glycine-gated chloride channel complex (3); AP-2 adaptor complex (7); clathrin coat of coated pit (13); transmembrane collagen trimer (1); death-inducing signaling complex (6); Fc receptor complex (3); plasma membrane proton-transporting V-type ATPase complex (2); inhibin-betaglycan-ActRII complex (2); subapical complex (4); alphav-beta3 integrin-IGF-1-IGF1R complex (2); alphav-beta3 integrin-HMGB1 complex (2); MHC protein complex (15); NADPH oxidase complex (14); ATP-binding cassette (ABC) transporter complex (5); gamma-secretase complex (7); alpha9-beta1 integrin-vascular cell adhesion molecule-1 complex (1); alpha9-beta1 integrin-ADAM8 complex (1); MPP7-DLG1-LIN7 complex (4); plasma membrane signaling receptor complex (158); amino acid transport complex (2); platelet-derived growth factor receptor-ligand complex (1); Wnt-Frizzled-LRP5/6 complex (2)
Aspect: cellular component
Further genes annotated only to more specific terms: 493
Evidence codes: IBA biological aspect of ancestor; IEA electronic annotation

Genes annotated directly (3):
- EVC (EvC ciliary complex subunit 1): part of, IBA; IEA
- EFCAB7 (EF-hand calcium binding domain 7): part of, IBA; IEA
- EVC2 (EvC ciliary complex subunit 2): part of, IBA; IEA

Genes annotated directly: part of, IEA (8):
- AHNAK (AHNAK nucleoprotein)
- CD247 (CD247 molecule)
- GJA8 (gap junction protein alpha 8)
- GJA3 (gap junction protein alpha 3)
- FCER1G (Fc epsilon receptor Ig)
- BTLA (B and T lymphocyte associated)
- CTNNA1 (catenin alpha 1)
- NEO1 (neogenin 1)
